GO term: mitochondrial respiratory chain complex assembly
Species: Macaca mulatta
Database: Gene Ontology annotations
Description: The aggregation, arrangement and bonding together of a set of components to form a mitochondrial respiratory chain complex or between respiratory chain complexes to form high-order structures.
Identifier: GO:0033108
Parent terms: is a protein-containing complex assembly; part of mitochondrion organization
Child terms with annotated genes: mitochondrial respiratory chain complex I assembly (37); mitochondrial proton-transporting ATP synthase complex assembly (7); mitochondrial respiratory chain complex IV assembly (29); mitochondrial respiratory chain complex III assembly (8); mitochondrial respiratory chain complex II assembly (3); mitochondrial respirasome assembly (4)
Aspect: biological process
Evidence codes: IBA biological aspect of ancestor; IEA electronic annotation

Genes annotated directly (4):
- CHCHD4 (coiled-coil-helix-coiled-coil-helix domain containing 4): involved in, IEA
- CHCHD7 (coiled-coil-helix-coiled-coil-helix domain containing 7): involved in, IBA
- F7H9E3: involved in, IEA
- AIFM1 (apoptosis inducing factor mitochondria associated 1): involved in, IEA

Further genes annotated to more specific terms (80):
- C4orf52
- A0A5F7ZCK0
- NUBPL (NUBP iron-sulfur cluster assembly factor, mitochondrial)
- SMIM20 (small integral membrane protein 20)
- NDUFAF7 (NADH:ubiquinone oxidoreductase complex assembly factor 7)
- COA3 (cytochrome c oxidase assembly factor 3)
- ND2 (NADH dehydrogenase subunit 2)
- TMEM223 (transmembrane protein 223)
- COA7 (cytochrome c oxidase assembly factor 7)
- LOC114669847
- NDUFS7 (NADH:ubiquinone oxidoreductase core subunit S7)
- NDUFAF6 (NADH:ubiquinone oxidoreductase complex assembly factor 6)
- TMEM70 (transmembrane protein 70)
- PL-5283
- ATP23 (ATP23 metallopeptidase and ATP synthase assembly factor homolog)
- DMAC2 (distal membrane arm assembly component 2)
- A0A5F8AA20
- UQCC3 (ubiquinol-cytochrome c reductase complex assembly factor 3)
- NDUFAF1 (NADH:ubiquinone oxidoreductase complex assembly factor 1)
- ATPAF2 (ATP synthase mitochondrial F1 complex assembly factor 2)
- COA6 (cytochrome c oxidase assembly factor 6)
- LOC716161
- COX18 (cytochrome c oxidase assembly factor COX18)
- SDHAF3 (succinate dehydrogenase complex assembly factor 3)
- PET100 (PET100 cytochrome c oxidase chaperone)
- OCIAD2 (OCIA domain containing 2)
- NDUFA6 (NADH:ubiquinone oxidoreductase subunit A6)
- ATP5F1D (ATP synthase F1 subunit delta)
- COA4 (cytochrome c oxidase assembly factor 4 homolog)
- A0A5F8A1K3
- NDUFC2 (NADH:ubiquinone oxidoreductase subunit C2)
- NDUFS1 (NADH:ubiquinone oxidoreductase core subunit S1)
- UQCC2 (ubiquinol-cytochrome c reductase complex assembly factor 2)
- NDUFAF5 (NADH:ubiquinone oxidoreductase complex assembly factor 5)
- BCS1L (BCS1 homolog, ubiquinol-cytochrome c reductase complex chaperone)
- COA5 (cytochrome c oxidase assembly factor 5)
- TMEM242 (transmembrane protein 242)
- F7EJW4
- NDUFAF4 (NADH:ubiquinone oxidoreductase complex assembly factor 4)
- HIGD1C (HIG1 hypoxia inducible domain family member 1C)
- TMEM126A (transmembrane protein 126A)
- OXA1L (OXA1L mitochondrial inner membrane protein)
- FASTKD3 (FAST kinase domains 3)
- COX17 (cytochrome c oxidase copper chaperone COX17)
- SCO1 (synthesis of cytochrome C oxidase 1)
- COX19 (cytochrome c oxidase assembly factor COX19)
- HIGD2A (HIG1 hypoxia inducible domain family member 2A)
- ATPAF1 (ATP synthase mitochondrial F1 complex assembly factor 1)
- LOC695277 (cytochrome c oxidase assembly factor 3 homolog, mitochondrial)
- UQCC1 (ubiquinol-cytochrome c reductase complex assembly factor 1)
- COX20 (cytochrome c oxidase assembly factor COX20)
- UQCC5 (ubiquinol-cytochrome c reductase complex assembly factor 5)
- COX16 (cytochrome c oxidase assembly factor COX16)
- LYRM2 (LYR motif containing 2)
- FOXRED1 (FAD dependent oxidoreductase domain containing 1)
- NDUFAF2 (NADH:ubiquinone oxidoreductase complex assembly factor 2)
- COA1 (cytochrome c oxidase assembly factor 1)
- TTC19 (tetratricopeptide repeat domain 19)
- TIMM21 (translocase of inner mitochondrial membrane 21)
- NDUFAF3 (NADH:ubiquinone oxidoreductase complex assembly factor 3)
- LYRM7 (LYR motif containing 7)
- NDUFS4 (NADH:ubiquinone oxidoreductase subunit S4)
- SDHAF2 (succinate dehydrogenase complex assembly factor 2)
- TIMMDC1 (translocase of inner mitochondrial membrane domain containing 1)
- NDUFAF8 (NADH:ubiquinone oxidoreductase complex assembly factor 8)
- NDUFS8 (NADH:ubiquinone oxidoreductase core subunit S8)
- SDHAF1 (succinate dehydrogenase complex assembly factor 1)
- NDUFS3 (NADH:ubiquinone oxidoreductase core subunit S3)
- LOC693506 (NADH dehydrogenase [ubiquinone] iron-sulfur protein 5)
- HIGD1B (HIG1 hypoxia inducible domain family member 1B)
- UQCC6 (ubiquinol-cytochrome c reductase complex assembly factor 6)
- ECSIT (ECSIT signaling integrator)
- ND4 (NADH dehydrogenase subunit 4)
- COX11 (cytochrome c oxidase copper chaperone COX11)
- CEP89 (centrosomal protein 89)
- TMEM126B (transmembrane protein 126B)
- TMEM186 (transmembrane protein 186)
- ACAD9 (acyl-CoA dehydrogenase family member 9)
- SURF1 (SURF1 cytochrome c oxidase assembly factor)
- ND5 (NADH dehydrogenase subunit 5)
